BLZ-945
Homo sapiens, Probes & Drugs

Targets (6):
- CSF1R (colony stimulating factor 1 receptor): inhibitor, antagonist; biochemical pActivity 8.74; cellular pActivity 7.17
- CSF3R (colony stimulating factor 3 receptor): inhibitor
- PDGFRB (platelet derived growth factor receptor beta): inhibitor; biochemical pActivity 5.23
- PDGFRA (platelet derived growth factor receptor alpha): biochemical pActivity 6.68
- KIT (KIT proto-oncogene, receptor tyrosine kinase): inhibitor; biochemical pActivity 5.41
- FLT3 (fms related receptor tyrosine kinase 3): biochemical pActivity 5.05
